Organism: Homo sapiens
Source: miEAA, miRPathDB Reactome mature

microRNAs (16):
- hsa-miR-1-3p
- hsa-miR-1293
- hsa-miR-186-5p
- hsa-miR-3115
- hsa-miR-3668
- hsa-miR-376a-2-5p
- hsa-miR-378a-3p
- hsa-miR-3935
- hsa-miR-4483
- hsa-miR-4738-3p
- hsa-miR-4766-5p
- hsa-miR-488-3p
- hsa-miR-615-3p
- hsa-miR-6730-5p
- hsa-miR-6831-3p
- hsa-miR-6863

microRNA set: RNA Polymerase II Transcription Termination
